# beta-1,4-mannosylglycoprotein 4-beta-N-acetylglucosaminyltransferase activity

Organism: Arabidopsis thaliana
Source: Gene Ontology annotations
Aspect: molecular function
Evidence codes: IEA electronic annotation

Catalysis of the reaction: UDP-N-acetyl-D-glucosamine + beta-D-mannosyl-R = UDP + 4-(N-acetyl-beta-D-glucosaminyl)-beta-D-mannosyl-R.

Genes annotated directly: enables, IEA (7):
- AT5G14480 (beta-1,4-N-acetylglucosaminyltransferase family protein)
- AT1G67880 (beta-1,4-N-acetylglucosaminyltransferase family protein)
- AT3G01620 (beta-1,4-N-acetylglucosaminyltransferase family protein)
- AT1G12990 (beta-1,4-N-acetylglucosaminyltransferase family protein)
- AT2G13290 (beta-1,4-N-acetylglucosaminyltransferase family protein)
- AT3G27540 (beta-1,4-N-acetylglucosaminyltransferase family protein)
- AT3G26445 (beta-1,4-N-acetylglucosaminyltransferase family protein)

Identifier: GO:0003830
Parent terms: is a acetylglucosaminyltransferase activity; is a catalytic activity, acting on a glycoprotein
